GO term: 4-alpha-glucanotransferase activity
Species: Xenopus laevis
Database: Gene Ontology annotations
Description: Catalysis of the transfer of a segment of a (1->4)-alpha-D-glucan to a new 4-position in an acceptor, which may be glucose or (1->4)-alpha-D-glucan.
Identifier: GO:0004134
Parent terms: is a hexosyltransferase activity
Aspect: molecular function
Evidence codes: IEA electronic annotation

Genes annotated directly (2):
- agl.L (amylo-alpha-1,6-glucosidase and 4-alpha-glucanotransferase L homeolog): enables, IEA
- agl.S (amylo-alpha-1,6-glucosidase and 4-alpha-glucanotransferase S homeolog): enables, IEA
